Organism: Xenopus laevis
Source: Alliance of Genome Resources disease annotations
Evidence codes: IEA electronic annotation

Associated genes (2):
- odad3.L (outer dynein arm docking complex subunit 3 L homeolog): implicated via orthology, IEA based on ODAD3 (Hsa)
- odad3.S (outer dynein arm docking complex subunit 3 S homeolog): implicated via orthology, IEA based on ODAD3 (Hsa)

Disease: primary ciliary dyskinesia 30
A primary ciliary dyskinesia that is characterized by autosomal recessive inheritance with outer dynein arm defect, recurrent upper and lower airway disease, bronchiectasis, nasal blockages, polyps, otitis media, and variable occurence of laterality defects and has material basis in homozygous mutation in the CCDC151 gene on chromosome 19p13.
Identifier: DOID:0110624
Synonyms: CILD30; ODAD3-RELATED CONDITION; primary ciliary dyskinesia 30, with or without situs inversus; primary ciliary dyskinesia 30 without situs inversus
Parent terms: is a primary ciliary dyskinesia
